Organism: Homo sapiens
Source: miEAA, NPInter mature

microRNAs (6):
hsa-miR-125b-5p, hsa-miR-1306-3p, hsa-miR-136-3p, hsa-miR-186-3p, hsa-miR-532-3p, hsa-miR-6893-3p

microRNA set: NONHSAG021947
